Organism: Homo sapiens
Source: Harmonizome dataset GAD Gene-Disease Associations
Set type: disease
Association: gene-disease associations curated from genetic association studies
Measurement: genetic association by data aggregation from genome-wide association and other genetic association studies

Genes (39):
ACE, AGT, BCL6, CCL11, CD14, COL18A1, COL6A5, CYSLTR2, FCER2, FOXP3, GYPA, HLA-DPB1, HLA-DQB1, HLA-DRB1, IFNG, IL10, IL12RB2, IL13, IL18, IL1A, IL1B, IL1RN, IL2, IL4, IL4R,
IL5, IL6, LTA, MAP3K5, MIF, MS4A2, NAT2, NOS1, NOS2, PKDCC, SLC11A1, TAP1, TLR4, TLR9

Gene list: atopy
